EBNA1BP2
Homo sapiens, miEAA, NPInter mature

microRNAs (4):
- hsa-miR-193b-3p
- hsa-miR-324-3p
- hsa-miR-505-3p
- hsa-miR-615-3p
